Relations of Homo sapiens ROBO4 in curated interaction databases, through Pathway Commons

ROBO4 interacts with CEP19 (IntAct/BioGRID) [PMID 32296183]; EGFR (BioGRID) [PMID 28065597]; ENAH (HPRD) [PMID 12941633]; EP300 (BioGRID) [PMID 33742100]; FLT1 (IntAct) [PMID 23063127]; NR3C1 (BioGRID) [PMID 31182584]; PPARG (BioGRID) [PMID 14761960]; PRKN (BioGRID) [PMID 35256949]; RBBP4 (BioGRID) [PMID 37689310]; ROBO1 (IntAct) [PMID 18948384]; RXRA (BioGRID) [PMID 14761960]; SLIT2 (BioGRID) [PMID 12941633]; THRB (BioGRID) [PMID 14761960]; WAS (IntAct) [PMID 18948384]; WASL (IntAct) [PMID 18948384]; WIPF1 (IntAct) [PMID 18948384].
ROBO4 is in a complex with PXN (CORUM) [PMID 19855388].